Factor: ZNF341 (zinc finger protein 341)
Organism: Homo sapiens
Source: GTRD 20.06 (part 3 of 5)
Method: at least one ChIP-seq meta-cluster of the factor in the promoter, -1000 to +100 bp from the transcription start site

Bound genes, continued:
CMKLR1, MICAL3, CTNNA1, PAQR6, POLN, MIER1, PATZ1, VIPAS39, ENSG00000277599, PSMG2, SFMBT2, AL645608.1, LUC7L2, RFX1, KRI1, STK16, ST13, L3HYPDH, SLC38A9, SPCS1, ZFP90, MIEF1, UGGT2, SRGAP2, NTNG1,
ENSG00000256377, MCPH1, ZNF487, LOC105372165, LINC00237, KRTAP5-AS1, AL031600.3, THAP7-AS1, MIDN, CNTNAP2, SETDB2, KLLN, BMS1, HNRNPLL, AP4S1, TLE1-DT, UQCR10, AC102941.1, KLHL28, POGLUT1, ZNF282, ZNF365, ARL3, ADARB1, FZD4-DT,
GPBP1L1, CCL25, COX16, ELOVL7, PICART1, SUSD2, ZNF543, PDE1B, OSBPL9, ATP2B4, EPHX2, CUL5, CRACD, EXOC5, ALG8, SHISA5, ENSG00000250362, ZNF529, HAGHL, LRRC34, RUNDC1, ARHGAP25, SAFB2, MDM2, STARD13,
AC100810.3, EPC2, ELMOD1, TACO1, USP25, MAP4K3, ENSG00000282501, LINC00494, CHMP7, LAGE3, IFT74-AS1, CD4, TRMT5, H3C1, CGRRF1, LOC102724929, ERBIN, ENSG00000265060, ZNF529-AS1, LAMA5-AS1, GPR171, ENSG00000278982, MGAT4B, TRMT13, OLIG1,
FIBP, PLCB3, FAM227B, ACTN1, MGLL, DPYSL2, ENSG00000279444, MIR17HG, ENSG00000262691, PHRF1, ENSG00000267325, MUS81, BBLN, MIA2-AS1, SPTBN4, LOC101927259, CARD19, ENSG00000145391, AHCYL1, ZC3H12D, ENSG00000272894, VPS41, ENSG00000279407, ZNF398, Telomerase-vert,
CD53, TAOK1, CRIP2, ENSG00000256148, C10orf88, PDF, AC091271.1, NIFK-AS1, SSTR5, TCEAL4, CSNK1A1, LINC01356, PHLDB2, RPS6KC1, NFATC2, SNAI3-AS1, ST6GALNAC2, ENSG00000279673, SPAG7, FYRD1, KDM4B, AC002310.2, MAPK11, ENSG00000213701, ZNF597,
AL023881.1, ENSG00000254887, MAPK8IP3, CFDP1, FXYD3, AC044849.1, AL035425.2, RNVU1-2A, ACVR1C, C5, FXR1, IFT25, ALAD, GCAT, CDV3, STK17A, CLPSL1, ZSCAN25, UBE2D2, CFAP20DC, CHST7, SNAP29, ELK4, PITX1-AS1, TMEM138,
ENSG00000279430, SLC41A2, ENSG00000227492, VSIG10, ZNF620, NABP2, HOXA13, ENSG00000254027, LEMD3, SDAD1P1, EEF2KMT, BCKDHA, PPP3CA-DT, HS6ST3, ADCY7, FBXO33, XXYLT1, GNAZ, SAYSD1, RMDN3, SSH3, SRCAP, TANC1, ENSG00000204422, ZNF654,
CANX, SLC25A27, C1R, ENSG00000283563, SVIP, MIR27A, VPS26B, RNU6-524P, SDSL, SMPD1, CACTIN, LGALS3BP, EIF4A1, ENSG00000233836, ANAPC11, ZNF48, PGAP1, DOLK, SNRNP27, AC002128.1, ENSG00000264772, HPF1, LRRC63, VPS45, TMCC3,
ST6GAL1, CAAP1, BNC2, TNIP1, WDR83OS, DHX38, RPS19, ISCA2, CEBPG, RABGEF1, ECE1, DIABLO, COPB2-DT, ZDHHC9, ZNF513, FBXO17, TMEM106C, AURKAIP1, NADK2, RTL5, UBXN1, SERPINI1, ARHGEF17, AP002433.1, TIAF1,
AC112220.2, GMFG, VTRNA1-3, PIGV, MIR3199-2, ETS1, MEX3A, MIR1302-7, VHL, ENSG00000233797, SNAP25-AS1, DKFZP434A062, ZNF843, WAPL-DT, PAPSS1, UTP18, JRKL, RPS8P6, PRMT2IP, DCXR, MAP2K3, EPB41L4A-DT, FIGNL2-DT, FBXO36, DPY19L2,
SOX18, NDUFV1-DT, ZNF574, AC004160.1, PLEKHH1, RMND5B, ENSG00000277994, AL451085.1, GHDC, CISD3, AC004803.1, EIF2S3, AL450344.3, DDX39B, LITAF, ENSG00000258469, ENSG00000279040, CFAP20, PPP1R13B, GNB4, RPA3, DHFR, NAE1, HM13-AS1, PLSCR2,
GRB10, SOCS2-AS1, TNNI2, M6PR, MAP3K6, TUBA4A, SRD5A3-AS1, TMEM120B, AMFR, RCC1L, TMEM219, AC005540.1, LINC01465, AC008764.6, DNASE1L2, ESD, RPN1, TMEM123-DT, ENSG00000230098, SLC12A2, FPGT, PPIL4, NMRK1, AOPEP, STX7,
RRN3P3, WDR7, UMODL1, ENSG00000280414, TM9SF2, AC104564.4, TMEM132A, CFAP298, RNASET2, OSBPL11, SAMM50, ROBO2, PNMA2, ZNF625, ZNF263, RAB18, TMOD1, PARL, PHKB, SRSF5, CHKB, AL133387.1, ENSG00000283411, ENSG00000279744, EXD2,
LMNA, ZNF142, PAXBP1-AS1, DNAJC2, YME1L1, EVC, AC114956.3, FNDC1-AS1, YWHAQ, PMEL, CCDC86, ZNF436, PDZD7, TBC1D25, SHF, GATC, CSPG5, NDUFAF6, RNU7-60P, KMT2E, IPO5, MARCHF4, UBE2F, GBP4, WDR27,
RIC8B, STARD13-AS, RPTOR, AL158835.2, FUNDC2, ACSL3, ENSG00000159216, ENSG00000245904, TAX1BP3, GLS2, NEURL4, ENKD1, RASGRP1, ENSG00000255050, CRYM, LINC01399, SUZ12, SAMD14, UBE2I, KCNQ2, CD9, CDPF1, ERCC3, SPRYD4, MTHFD1L,
NOL3, ENSG00000274605, RPL3, L3MBTL4, NGEF, GMDS-DT, CAMK1G, SLFNL1, PMP22, RNA5SP382, KDSR, FNIP2, ASPG, TBPL1, ENSG00000260493, PRRT2, AL122023.1, PALLD, ZNF580, PMAIP1, ANXA7, HS2ST1, FHOD1, ENSG00000271949, ADGRE5,
PATL1, TRIM39, RNASEH1, CYP27B1, FLAD1, ABCA7, SPRY2, GPR78, AC023389.1, PTPN23-DT, SGO2, BROX, ZNF823, SNORD70B, RAPGEF2, VTI1B, AL390254.1, PPP4R2, NADK, MAPDA, H2BC4, SPATS2L, TOM1L1, LRRC41, B3GALNT2,
HLA-F-AS1, GHR, RPL9P24, ATXN10, NIBAN3, PIK3C2B, ANG, RAB6B, SPDYA, USP15, TMEM87A, RNU6ATAC34P, PREPL, SCAND3, ZNF749, MIR3128, ECHS1, ENSG00000271888, AC000403.1, CAP1, MIS18BP1, PFKL, MSC-AS1, DDX31, ATP5MC1,
DTX3, VPS37B, ENSG00000254732, AC006538.3, ENSG00000249085, B4GALT7, PLOD2, HARS2, SP7, ALG9, LINC03126, GPR37, AL162595.2, CCDC126, NEXN, GSE1, HILPDA-AS1, AL031665.2, LIN54, C12orf76, CD151, ENSG00000260173, FOXL1, DARS1-AS1, SLC46A3,
DGUOK-AS1, AC087623.3, MSRB1, ENSG00000272762, NAA50P2, AP001160.3, CARHSP1-DT, C2orf76, NUP214, SMIM2-AS1, EP400, ENSG00000175779, ENSG00000262633, AC099343.2, ABCC5-AS1, CTCF, YAP1, FOXP4, MEF2D, PLAUR, IL12A, PRDX5, ZNF652-AS1, ARHGAP24, ZNF283,
SLC16A6, NTMT2, RNF125, ZDHHC13, LENG8, ETV4, SATB2-AS1, HSD11B2, LOC124904522, PTK7, SNORA48, AARSD1, IGHV1-45, UROD, DSP-AS1, TLK2, GNG8, SLC67A1, GTF2E2, ENSG00000226054, DONSON, HBP1, ENSG00000183308, SEPTIN2, AL354919.2,
ERF, SLC36A1, DISP1, PERP, IFFO2, CREB1, GLTC1, ZYX, ENSG00000245059, IRAK2, MDC1, CFAP410, COL4A3, TSPAN33, CCDC24, MXRA7, GALT, SIRT2, CREBZF, MBD3, ENSG00000269519, TTC9, AP003419.2, ENSG00000243479, LINC01506,
ARRB2, SYT17, GPAT3, EFEMP2, ZNF395, RNU5A-1, NBR2, SLC4A8-AS1, AMOT, FCHSD1, SIX5, H2BC12, AC245052.1, ZNF598, ENSG00000251015, ENSG00000227195, ENSG00000267764, DHX33, TRIM6-TRIM34, H4C3, ALKBH5, CIT, PGM3, PAM16, ZEB1-AS1,
AC008572.1, CDC42EP3, CASP8, SERTAD3, MYNN, TMEM30A-DT, LY75-CD302, ENSG00000231956, CCDC18, ENSG00000269961, PHC1, FBXL13, SEMA6C, AL583722.2, RPS15AP29, MPZL1, KRCC1, SLC22A23, MAP2K6, ILRUN, PHACTR2, TCF3, LINC02541, IAH1, DRAP1,
PALS2, DPY19L3-DT, TMEM70, AP001269.4, RUSC2, CIBAR1, RPE65, STAG3L3, MARF1, APTX, PCOLCE-AS1, ATRAID, ZNF252P, UGT3A2, SLC27A4, RNU6-638P, LINC02404, RAB5IF, MYOM2, ZNF227, VPS13B-DT, TRAPPC5, MED19, MARCHF6, AL512380.2,
ENSG00000257225, DCXR-DT, LINC00910, VIPR1, LTA4H, TRAF3, ING1, ID4, LRRC23, ISYNA1, CREM, HSDL2, XPO6, DMAC2, ENSG00000237301, ZNF622, SAMD10, ALDH16A1, CGGBP1, RASA1, RPL15, TMEM273, HSPB8, ENSG00000259826, GMPPA,
ENSG00000280050, ZNF638, ENSG00000214900, CA13, KLHL7, VGLL3, SUPT3H, THEM6, ARHGEF2, ROBO3, EZR, MSH5, CDHR1, RAB24, PITHD1, STK10, LOC124901827, NLRP14, NF2, ENSG00000249776, CYB5R2, AL442071.1, APLN, SPON1, TENM4,
ENSG00000246889, ZNF667-AS1, TRPV2, NCAPG, ECM1, ENSG00000244627, KCNH3, RSPH3, RNY1, CCDC43, ZNF45, LRIG3-DT, CBR1, ATG5, ENSG00000279689, ITGB8, ENSG00000236153, MRPL44, HIP1, DHX16, VKORC1L1, GTF2IP4, MIR5588, ETS1-AS1, STK4,
PRC1-AS1, ENSG00000267642, CLECL1P, TRMT9B, ETV2, DDX21, LTN1, ENSG00000256100, ENSG00000271138, MS4A1, CSGALNACT2-DT, ENSG00000276784, TRIM13, ENSG00000230658, LAMA4, OVCA2, RBM26-AS1, HAR1B, MDN1, FIZ1, ENSG00000186369, ENSG00000257135, CCR7, DCAF15, ZNF425,
GNG12-AS1, SMAD4, POC5, FAXDC2, NET1, AL663074.1, USP36, TXNRD1, AKAP12, EMX2, MANBAL, UBTF, SOCS7, AC004053.1, CAV1, BAALC, FKBP11, NUP42, NCOA1, RPL10A, TRAF2, ENSG00000273189, PARP10, PSD4, WFDC3,
NHSL1, PIMREG, RPL7AP74, MEX3C, TMEM52, CRYL1, IL6ST, FEV, RIPOR1, GLUD1, PANK1, HDAC5, SF3B3, PPP3CA, OAT, MAML2, ERP44, ASGR1, KIF27, RAPGEF3, HIVEP3, KIAA0513, ENSG00000186448, TMEM132E, PRDX6,
ATG4A, CDC42EP5, MTMR4, RNF11, KSR1, IFI6, OTUD4, ZFAND4, RALGDS, ENSG00000196741, KHDC1-AS1, CCN3, FAM156A, FOXP2, CLVS2, KDM2B, ENSG00000273047, PARD3B, NBPF1, DTWD1, ENSG00000233806, ORAI1, XRN2, MGMT, ZNF337-AS1,
STIM1, ENSG00000277427, SLC20A2, NUDT14, NANOS1, PROS1, ADK, MPZL3, VPS16, WDR5, RPL13AP6, CNTROB, MIR5087, FAM3C, NMD3, PIWIL4, CHRNA7, MARCHF8, DDIT3, ENSG00000225870, GPHRB, GAD2, EEF1B2, TOMM70, ANKRD26,
USP38-DT, NTMT1, AC013726.1, ENSG00000237298, ILF3, TPM4, CARMIL2, LOC124905012, IFI35, CFAP20DC-AS1, HAUS5, LNC-LBCS, ZFPM2, AL359232.1, ZNF566-AS1, ENSG00000280453, GRK5, DNAJC5B, LSM2, SERP1, FHL3, SLC39A11, CYP39A1, ENSG00000266289, BCOR,
WASL-DT, FUNDC1, CCNB2, ELK1, PSME2, AL355297.2, RPS27, AC023794.5, ZSCAN31, BRAF, LMBRD1, MPDU1, MIR6817, TET1, ENSG00000268858, SERTAD2, ZNF484, PRKACA, AL451069.2, AC067930.3, GALK2, DCTN2, DRG2, COQ5, AL161421.1,
BRPF3, JPT1, MICALL1, TNFSF13B, TRIM28, POU2AF1, SEMA3A, ENSG00000239659, LINC00954, PCDHGC3, NDUFS3, KLF10, PRDM5, FAM228B, CYP26A1, PITRM1, AL158151.3, TTLL5, MIR1284, MIA2, FMC1, TRAPPC13, LHX6, RHEB, ENSG00000259747,
ENSG00000274086, SUPT20H, MYOZ3, INSM2, GARIN5A, ZBTB44-DT, LEF1, SLC7A8, POP4, AL035701.1, E2F8, BX323046.1, TMEM245, CNDP2, CCDC142, ADAMTS3, WDFY3-AS2, AL590666.3, TMCC1, ENSG00000226856, ENSG00000250343, REX1BD, ZNF570, AC091564.6, NDFIP2,
GNGT1, WWTR1-AS1, CLU, NAB2, SORT1, BATF2, ZFR, COG8, DEF6, GLYATL1, GDAP1L1, PRR29, ATPAF1, LZTS1, SH3BGRL3, ZNF799, APOLD1, PIN4, JUNB, C4orf46, TENM3, TMEM165, ZNF446, DENND6B, ENSG00000262001,
ENSG00000279628, MIB2, MTR, EIF4EBP1, NUP54, PLXDC1, PELO, BKGD, RTEL1, DYNLL1P6, SMARCA2, ENSG00000212127, CAPN14, INTS10, TMEM187, TRIM41, PIAS3, PRCP, AL157904.1, TCF4, DCTN6, PUS7L, ATP8B1-AS1, FBXO7, STK39,
AC099524.1, DNAAF3, ARL6IP5, CPLX2, ENSG00000260274, ENSG00000274259, EHBP1-AS1, TWF1, ABCF1, ANKRD52, CD47, ENSG00000250801, AL353708.3, ALG6, NUP50, VSTM2A, MIR4492, ZNF224, PPIL3, SRP54, ADA2, POLD4, GABPB2, GFRA1, AC012615.2,
TGFBRAP1, GEMIN8, ZFP36, NUBP2, FILIP1, RRP8, KIAA0753, PDE6D, IRAK1, ENSG00000230695, GCHFR, SESTD1, ENSG00000230555, ENSG00000223452, ADCYAP1R1, LMO2, AC010280.1, AL359711.2, RMP24, BMP1, TRIM47, SYDE2, HOXB-AS3, POU3F1, ENSG00000267174,
ENSG00000253266, PHYHIPL, PCDH7, RNA5SP146, ZNF347, NOVA1, PSIP1, VESTAR, ENSG00000237436, AC090826.2, SMG1P1, MRPS16, TOGARAM1, CDK11B, DNAJC30, ENSG00000267120, LINC02609, RPL22, CA11, ZNF19, U2SURP, KIAA1217, HSPA4, RUFY1, ZBED8L,
AC090912.3, TTLL8, ZNF286B, AC080013.5, KHDRBS3, NGLY1, SNORA74A, SPDYC, TYW5, ENOX2, GPM6B, ENSG00000171570, SNHG8, SLC66A3, LGALS9, ENSG00000262294, DORIP1, OTX1, PJA2, MBIP, RGS7BP, NFKBIL1, MELTF-AS1, PHLPP1, UQCC5,
SKI, SARAF, LOC112268198, NEK11, PPIL6, TRIM5, ENSG00000269476, OR10AE3P, CDK12, RORA, EGR1, WDR82, RPL7P24, PEF1, MICAL2, SLC5A6, TBC1D17, CSTF1, AGO4, H3C4, ADAP1, CTNNA1-AS1, ZBTB8A, TVP23C, ENSG00000255139,
OASL2P, EIF4EBP2, AL035427.1, LINC02757, GAB2, AC034102.6, DOCK8, DUSP6, ABCA11P, PACSIN1, ENSG00000228175, ADGRF1, IVNS1ABP, WDR41, ENSG00000259280, ENSG00000280363, AC242426.2, BHLHE40-AS1, ENSG00000267422, AVPI1, UGDH-AS1, CEP68, CLIC3, ENSG00000279243, KIAA1671,
COL4A4, SPIN1, KIF15, ENSG00000258653, TACC1, C3, YIPF4, COPS2, DPP3, WT1, CMPK1P2, PPME1, PLXNC1, CHRNB1, KCP, ENSG00000261369, MAPT, MOCS2, AL031280.1, ENSG00000278966, PPP3CC, CHD9NB, IFRD1, LINC02026, AC132872.2,
AL359710.1, NUDT16-DT, AC064807.3, RHOBTB1, AL031710.2, CUL3, PGBD5, PCDH18, APBB2, ZC3H7A, ENSG00000244036, ENSG00000278020, TRIM68, TESK1, DNER, TFIP11-DT, GLRA3, ENSG00000272139, ENSG00000259984, AC104793.1, ITPR2, RAB32, IGF1R, GUK1, FGD5-AS1,
CCDC175, TSPEAR-AS1, LOC100652758, PLGRKT, MFSD2A, ENSG00000202360, ENSG00000253133, ZBED4, EMG1, DNAJC27-AS1, ENSG00000257622, ENSG00000230185, FXYD2, RARA-AS1, RRP36, BSDC1, PLCL1, DRD4, ENSG00000235189, SKA2, PPP1R12A-AS1, ARFIP2, TLE2, QSOX1, IFNG,
B3GNT4, ENSG00000215067, ZNF558, APEX1, ETS2, HEIH, RELA, ENSG00000249881, SCAI, KCTD7, SYNPO2, ROCK1, SCMH1, DNASE1L1, SEC1P, PRORSD1P, CKMT2-AS1, ENSG00000227072, C2CD2L, MYCBP2-AS1, SYNE3-AS1, MIR3912, CDC5L, ICAM5, SOX12,
ZNF593, INSYN2B, CYB5R4, GLRX3, PLA2G4E-AS1, SUGT1P3, MLXIPL, DZIP1L, TGFBR3, ANXA5, LOC124900414, CDK19, ANKIB1, ARSK, CEACAM20, HSD17B4, CYP46A1, MEGF11, ENSG00000256943, MIR944, VWA5B2, WDR20, CD83, XPO7, PEX10,
RAD21-AS1, UQCC3, ETFRF1, ENSG00000283233, SPSB1, TNFRSF10A-DT, TMCC2, MAGEF1, SPTSSB, RAD51AP2, CNOT11, LINC01256, LOC105370489, LINC02323, ARMC9, ENSG00000215447, LNPEP, ENSG00000255339, MAP2K2, FLOT2, ECI2, TOB1, EPM2A, NEDD8-MDP1, HSD52,
ENSG00000182057, PBK, NUDT13, SLC33A2, CD58, RPS6KB2, UQCC2, ERV3-1, NEK8, LOC100996437, COA7, PRKAB2, ASB2, CCDC9B, ENSG00000261420, POLH, ATRX, AASDHPPT, FBLL1, ENSG00000253390, ANO10, LINC01109, KIF2A, ZNF22-AS1, CFAP52,
SORL1, BCL7C, MPI, MTSS2, TYK2, VTN, ME1, AC068831.6, RNVU1-19, AC135178.4, ORC6, FAM120A, ENSG00000279212, NOP2, ZFAND3-DT, XPO1, CCT5, ARRB1, ITGA7, AC025437.3, UROS, PFN2, UPK2, ENSG00000276089, MS4A7,
LAMA1, PHKA1, FBXO11, TLNRD1, TNFRSF10A, BNIP3L, ENSG00000280303, PLK1, FAM117A, RN7SKP262, SLC39A1, POLR2J3-UPK3BL2, ANAPC5, USP40, USP13, MIR16-2, ROPN1L, SIPA1L1, CCT6P3, APOL6, MACROD2, DNMBP, COX15, TIFA, API5,
ZDHHC16, ENSG00000267268, AC099684.3, MTHFD1, PCM1, ENSG00000267952, ARFGEF2, SSU72-AS1, NPLOC4, CD27, SUMF2, MSH6, CDK6, MRPL41, GDF15, REPS1, CEP72, MTHFD2L, ENSG00000253264, SP140, RRBP1, ITGAV, COL6A1, PDK1, TAB2,
LRFN3, RBMS2, RAB33A, MMP25, SYK, MTCL3, OSBPL6, ENSG00000226864, CCRL2, PANX1, ARSJ, STX18-AS1, MACIR, RSBN1, CALCR, CRACR2B, PLOD3, DICER1, C2orf42, TTC28, NPHP3-ACAD11, ANKRD18B, CENPT, ZBTB2, PRKRIP1,
ZZEF1, WWC2, PCDH12, HSD17B6, RRAGC-DT, CACUL1, TTLL3, TTC9-DT, AL021707.5, ENSG00000229947, DMKN, SMIM14, DIP2C, ENSG00000224680, SMPDL3B, MIR548AW, MYO6, TMEM184A, PLEKHB2, SLC4A1AP, RAB5B, SAP30L-AS1, AL645941.1, WBP4, DUSP11,
CACNA1D, H2AC10P, H2AC16, REM1, CSGALNACT2, PDE4DIP, BRIP1, RBM4B, RNA5SP273, TONSL, ESYT2, SIRAL2, NCR3, RCOR2, ECE2, DR1, SMYD5, EOGT, UTP11, SECISBP2, PRMT2, KLF2-DT, JPH4, AC124276.1, POU6F2,
SEL1L2, SDCBP, ENSG00000267598, AC110285.5, DYRK1B, CLN5, ST20, YPEL1, CHKB-CPT1B, DDX60L, PVT1, ENSG00000260572, ELP5, ENSG00000271538, KRABD3, ARHGAP12, H2AC13, CCDC74B, FXYD6, IGLV1-40, VPS13C, PRDM6-AS1, CSNK1G3, GMNN, LAMB1,
AC090527.3, CYBRD1, RNU6-752P, AL356488.2, DYRK2, DOK4, CYGB, ENSG00000237021, CEP95, MIR574, ENSG00000225511, IBA57, ADM, TMEM205, RCN3, RAB29, ALDH3A2, APOL2, AC116366.1, TUG1, C2orf15, ASPH, ZNF184, PRKAG2, SGK3,
RTN1, MTIF2, ZNF286A, IPO13, FAM24B, RMP64, FDXR, UTP14A, DDX60, ENO3, ABHD3, HMGB2, AC008667.4, H4C6, CHD7, SLC4A8, LINC02846, GABRR1, AL157400.5, RNF10, MIR4437, HHIP-AS1, U7, ENKUR, HERC5,
LOC646548, AC008738.1, GMPS, ENSG00000280122, SYMPK, LINC02643, PYCR3, RPRD2, ATP1B2, DNAJB9, ENSG00000215790, ATP6V1F, ENSG00000253395, PRKCE, FAM50A, SETD9, AC009961.1, ACBD3, NKX2-1, ZNF23, RNVU1-6, RNF13, AC067930.1, LSM14B, TYSND1,
BMP2K-DT, CCND3, IL20, SIK3, MOV10, AC243960.1, CYP2W1, EPB41L2, ENSG00000267140, PHLDA1, ENSG00000242686, ENSG00000223791, ENSG00000256742, COBLL1, ACOX1, GPR158, SYT5, LOC101926948, LINC02980, CDHR3, RNF31, CAMK2N1, ITM2C, RIDAP1, GATB,
KBTBD11, CCDC92B, VKORC1, THUMPD3, SURF1, SLC29A1, CENPK, B3GNT7, C11orf65, MAGI2-AS3, COL1A2, MRGBP, IFNG-AS1, SMARCD3, GSDMD, SYCP2, LOC105372558, RPL7L1, ADAMTSL5, ENSG00000219491, COL4A6, ENSG00000226239, IFT140, PXYLP1, BAZ2A,
GOT1, LYRM4, AC007566.1, ANKRD13B, IRF1, CYBA, NSMCE3, TRIM23, ENSG00000281348, EML2, DZIP3, ENSG00000267750, GPIHBP1, ENSG00000255730, CCL3-AS1, KTN1-AS1, KIT, DDX11, MUC1, MTUS2, ENSG00000225398, AL357078.1, GNL3, RPLP2, TMEM253,
ATP13A3, ELOVL6, ANK3, JDP2, ENSG00000273167, BEGAIN, ENSG00000280222, HERC6, AFG3L2, COL4A5, CCNY, CHD9, THUMPD3-AS1, NUP43, NLRC5, STYXL1, TBC1D10B, AC024909.1, CHST10, NR2E1, RBBP9, CCNL1, ENSG00000255508, HILPDA, ENSG00000269954,
AC020922.4, ENSG00000188223, CES2, ENSG00000276496, AC018521.7, ZFYVE9, MIR877, ENSG00000266149, ERH, PDCL, NTRK2, ITGA1, ZNF780A, CREB3L4, CLTB, TULP1, IGDCC3, LOC105369167, RAB40C, RBM27, RAP1GAP2, ENSG00000253633, CLK3, TMEM190, KNTC1,
UBR5, THAP10, ABHD14B, CGN, NUMA1, PPP6R1, HIC1, CCDC22, ESRP2, ODAD4, ATP5MC2, SMAD5, RHOC, ARRDC3-AS1, PHKG2, SYT9, FBXL2, NOS1AP, SELENOO, ATP5PF, GFOD1, COCH, NSUN7, FHL1P1, LPCAT3,
LINC02800, UQCC1, AOC1, LY75, S100A10, ASB1, EOLA1, ADAMTS7P4, SNRPA1, TMEM59L, TNFRSF10D, LEPR, ENSG00000260285, AGBL2, TPM3, DNAAF8, CTBP2, NOL12, GYS1, CWC15, ENSG00000229299, SF3B1, ADRA2A, ZFAND3, YARS2,
SULT1B1, ALG13, ZBTB7B, IGLV6-57, BFSP1, PRKCQ-AS1, GPBP1, LGALSL, RIOX2, CCDC28B, HINFP, ZNF790, PODNL1, CPNE1, FAM193B, CXCL3, ENSG00000239445, PRIM2, MORF4L2, GABARAP, BMP8A, LINC02029, LARP1, G2E3, ENSG00000258690,
TNIP2, MIR3684, NRTN, SYNJ2, STX5, GPX1, TMEM121B, SH2D7, ZBTB37, CYP24A1, RNF2, MSH5-SAPCD1, DPY19L1, ITGB4, NIT1, SPATA31F1, TLCD1, CHMP1A, MORC3, MCF2, ZNF627, UVRAG, CDIPTOSP, ZNF462, PPFIA4,
THAP1, PSEN1, CTSC, BAD, ENSG00000278791, HS3ST5, NUCLEOLIN, NCBP2, FBXL8, ENSG00000229046, NCOA2, PRKDC, SUSD4, HAPLN1, CNIH2, ATXN7L3-AS1, XPNPEP3, ENSG00000250159, SP110, CZIB, RWDD2A, REPIN1, PTK2, NCS1, ANAPC1,
LZTR1, MRPS24, LINC03133, UBC, KAT5, ENSG00000269514, GALNT3, CS, TNFRSF10B-AS1, ZNF8-ERVK3-1, AL138831.2, LOC124906148, ANKRD36, MAT1A, SPRED1, OGFOD2, CAPN12, SH3GLB1, HOXA-AS3, PLAAT4, SRFBP1, ENSG00000246263, SERPINB1, FRMD4A, CLSTN2,
CDHR2, CWC25, ENSG00000267002, LOC107986277, SEC23A-AS1, GATD1, GAR1-DT, CCDC61, PKP4, GADD45A, ENSG00000276185, AKT3, ZNF521, LOC105369885, AC097358.2, TGIF2, RCAN1, RAB3GAP2, ATP2B1, COL13A1, NFKBIZ, MBP, GPR39, SLC6A15, TSEN15,
ZFC3H1, THSD4, STK3, MPC2, AL645939.4, AC008914.1, ZSCAN32, KCTD18, ENSG00000267778, POFUT2, SRP14P5, KCNAB3, RTN2, PHF19, CEP170, POLR2K, ENSG00000236894, CCNE2, EPPK1, CEMP1, PFKM, DCP2, FKBP3, CORO1A, FER1L6-AS1,
TFB1M, CSNK1G2, CNGA1, RIPK1, TRAM1, ENSG00000272273, PIAS4, PAG1, CEBPD, AMPD2, ENSG00000238290, ENSG00000225914, ZDHHC19, UNKL, ENSG00000255921, SELENOOLP, ENSG00000279152, SARS2, DFFA, NEIL1, CNOT4, HECTD3, RCOR1, ZNF274, SNORA21,
PAPSS2, ENSG00000223813, NOP58, ENSG00000197943, ENSG00000235151, ENSG00000242267, ZNF345, TMEM39A, AC121338.2, MED18, ATF3, STAT1, TRIM27, CAMTA1, MAX, ISG15, ARHGAP31-AS1, CFAP74, KCNQ5, PIGBOS1, SERTAD3-AS1, JAKMIP2, PLPPR4, ZNF335, LINC00662,
TRAF1, PCDHGA11, MAP4, SKIDA1, ENSG00000223734, SPECC1, ZNF221, TBX6, ALG3, ACVR1, HPS5, RIDA, MRPL15, PPP2CB, KARS1, DPH3, AP3M2, NPAS3, PPP1R16B, TBL1X, VDAC2, SNORD84, DNAAF5, CROT, ZNF674,
ENSG00000279988, LACTB2-AS1, LINC00937, FOSL2-AS1, ENSG00000176124, BRPF1, SSR1, SPATC1, RNU6-1, AC005224.1, DNAJB11, CT75, STING1, ATP5F1E, NDST4, ATP6V0C, TRBJ2-5, PPP2R5C, NTN3, INSYN1, SLC2A5, LINC01215, TRBV15, MED13L, RUMY2,
NAALAD2, AL355076.2, FRMD6, ENSG00000279259, ZBTB10, PCDH15, ACAP3, ATXN2L, ENSG00000256837, ELAPOR2, C21orf91, LDHB, LINC00240, TMEM94, LOC100420423, ST7-OT4, CLBA1, RAB4A-AS1, SMOC2, AC015813.1, AL132857.1, FGFR4, TMA7, NBDY, CDC14A,
USP43, ADAM10, TAPBP, FERMT1, NPEPPSP1, LINC-PINT, TIPARP, AL358613.2, ENSG00000253720, ENSG00000251396, CRIP3, ENSG00000228065, ACAD8, TCF7L2, CDCA7L, AC010997.3, DNAJB6, TRGV2, AC020659.2, LYRM9, FOXQ1, FGF19, AP1G2, MCM4, SERBP1,
GLIPR1L1, BCAP29, CLDND1-AS1, LINC02724, PRKCZ, SOX2-OT, SRRT, POU3F2, ZNF8, TLX3, KRAS, MAP6D1, LOXL3, IQGAP2-AS1, CDH24, IPO4, UCHL1-DT, PLCG1, HDGF, HDAC10, NEBL, ENSG00000280014, CDKL4, ALKBH3, NDC1,
ENSG00000253445, HIVEP2, ENSG00000260806, ZNF26, PIGM, AP006287.2, GPR137C, ENSG00000228624, BEST1, ZNF548, SCD5, MFF-DT, AC008060.2, DPAGT1, KLHDC3, UCKL1, DMTN, LPGAT1-AS1, DNAJC19, ZMYND10, STAT4, GPSM3, CDKN3, AC124067.1, ENSG00000166848,
KAAG1, KBTBD8, DENND5B-AS1, ENSG00000273106, DDX51, MROH8, ICA1, UBXN7-AS1, DPY19L3, LOC124900275, CLK4, CCDC90B, WDR35-DT, DUSP12, ENSG00000203441, ENSG00000280032, MEF2C-AS1, TMEM67, GIT1, MRPS33, TMEM139, SLC45A3, TMEM167B, AP003419.3, SMURF2,
CHKB-DT, RNF14, PTBP3, DNAH11, ZNF540, PGBD2, ENSG00000228616, AC015813.4, AC079305.3, TMEM256, NOL4L, FBN1, TMEM126A, RICTOR, SLC25A3, PPM1K, KLHDC8A, LNCMB2, PDE5A, AC009133.2, SMIM26, SFT2D2, MLLT3, LOC100287808, RDH11,
SMNDC1, UBR4, PLAAT1, CEP83, DBN1, ZNF718, DST, SKOR1, ENSG00000236021, MT-TE, MNX1, ARHGAP15, HSP90AA1, PLPP1, TNFAIP8, ABCD3, ENSG00000267699, FKBP10, NKIRAS1, NFE2L1, METTL5, NDUFV1, MALAT1, MIR4477A, CCDC66,
CCDC9, PRUNE1, MAPK8IP1, AQP3, MPC1, AC092634.4, LPAR6, RCAN2-DT, SLX4IP, GOLGA4, BZW1, PKNOX1, SYNJ1, PTCH1, ENSG00000272916, PWWP2A, PPIL2, ENSG00000253269, PKN2-AS1, PPT2, ENSG00000231566, TBC1D13, GINS4, SFXN3, ISL1-DT,
CEBPB-AS1, ZNF44, ENSG00000249069, CHFR, KRABD5, GFPT2, ENSG00000245552, LOC124902923, SLC35B3, LINC01585, TPRG1, MIR3662, H3-3B, CSRNP1, SYT11, PRAF2, GDPD1, RASSF2, ACE, PHACTR1, MSL2, REEP2, ZFP14, ANKRD12, VARS2,
DRC3, FCHSD2, PFDN5, ZKSCAN1, TRAJ56, ITGA3, PPARD, IRF2BPL, TMX4, MROH1, GLCE, MAP3K2-DT, RTKN, CGNL1, PAX2, ZNF334, AC017100.1, TNFRSF1B, ENSG00000272192, RSPH4A, LINC00620, MCUB, UBE4B, ANAPC2, MANSC1,
ZNF266, TBXA2R, ENSG00000245958, LOC124904544, CTSA, EXT2, ZIC2, PAX9, RGS10, ZNF668, BCL2L11, CNPY4, LINC02559, KIAA2013, PCCA, ENSG00000249740, TSNAX-DT, ENSG00000231304, SGMS2, HLTF, ENSG00000124593, ENSG00000277465, CCL3L3, SOWAHD, EXOSC4,
AMHR2, ADAP2, TMEM179B, MIR3180-5, LOC105373346, SELPLG, HECW2-AS1, POLG, SNORD114-22, DMXL2, GGPS1, RIC3-DT, NEFH, CTSB, ARC, LRP4-AS1, CCDC69, STXBP1, APP-DT, RABL3, SLTM, KIF23-AS1, SET, CLCN3, CAPN1-AS1,
FXYD7, GTPBP2, ZNF563, MT-ND5, ENSG00000279692, NDUFB1, CCDC33, FAN1, TNRC6A, STX1B, INTS3, INPP5F, NDST3, ENSG00000249572, ENSG00000166272, AC073957.1, LARP4, CPE, ZNF503-AS2, GOLGA8B, EFCAB10, HDHD2, ENSG00000223475, B4GALNT1, TSLIG1,
BIRC2, ENSG00000269755, NAA50, MAK16, CREBL2, IL2RB, ENSG00000234076, SLC17A5, TLCD2, UIMC1, INPP5J, ENSG00000258957, CLTC, C1orf116, PHB2, UQCRC2, ISOC2, SENP3, AC004771.4, LCP1, PTPRD, SEPHS1P6, RIMS4, TMBIM4, RNF167,
NME1, ENSG00000260233, CDKN2C, ERLIN2, BRME1, FDPS, ENSG00000253981, ENSG00000261423, CBLB, DXO, CHD8, AP3B1, TMEM63B, ST20-MTHFS, ENSG00000242242, PKN2, EPHA7, GMDS, MPP7, PATL1-DT, ITGAL, COPB1, LSM4, DOK3, ATIC,
SHOC1, NRBP1, ENSG00000275693, MIR124-1HG, PCIF1, ITPRIP, MLKL, MPLKIP, GIHCG, EFHB, ACTG1, SRRD, REEP6, PRDM2, FBXO31, ENSG00000270562, CISH, LDLRAD3, GOLGA2, ENSG00000258540, TFDP1, ENSG00000278404, MCPH1-DT, KDM4D, GPR107,
EXOSC1, BLOC1S2, AC011410.1, CD74, MPP3, TOMM40L, ENSG00000246596, RHOG, WSB1, ENSG00000271380, CREBBP, PRDM15, MCCD1, AL445685.1, ENSG00000228814, UQCR11, RPGRIP1L, SIDT1, ALDH4A1, ATP8A1, F2R, DDAH2, ZNF280D, AC097451.1, AFF4-DT,
DSTYK, BANK1, HNRNPH1, GBA1LP, PARP15, TRIM36, DOCK7, EPB41L4A, KLHL14, EIF3L, CCL4, KLHL12, ELL3, CEP135, ELP2, ARG2, SOX13, ENSG00000248949, SMTN, FAM222B, MRPS28, ENSG00000256206, CKLF-CMTM1, CRISPLD2, PLPP5,
EIF2B1, RPP21, BHLHE22, DNAJC14, CTNNBIP1-AS1, ENSG00000267395, PABPN1, ZNF396, TXNL4B, ISLR2, C1GALT1C1, TMEM192, NR5A2, ALOXE3, SPEF1, ANKRD20A5P, PDE4DIPP6, THAP7, HMGN2, DOCK4, RAMACL, EHHADH, STK32A, PPFIBP1, ZNF341
